glomus tumor
Homo sapiens, Rat Genome Database disease ontology annotations

A hemangiopericytic tumor that is a mesenchymal neoplasm composed of cells that closely resemble the modified smooth muscle cells of the normal glomus body.

Identifier: DOID:2431
Synonyms: Glomangioma; Glomangiomas; glomus neoplasm; Glomus Tumors; glomus tumour
Parent terms: is a hemangiopericytic tumor; is a Vascular Tissue Neoplasms
Child terms with annotated genes: glomangioma (1)
Evidence codes: IAGP association of genotype and phenotype

Genes annotated directly (1):
- GLMN (glomulin): IAGP PMID:11845407
